sulfate transmembrane transporter activity
Mus musculus, Gene Ontology annotations

Enables the transfer of sulfate ions, SO4(2-), from one side of a membrane to the other.

Identifier: GO:0015116
Synonyms: sulphate transporter activity
Parent terms: is a sulfur compound transmembrane transporter activity
Child terms with annotated genes: secondary active sulfate transmembrane transporter activity (11); ABC-type sulfate transporter activity (1)
Aspect: molecular function
Evidence codes: IBA biological aspect of ancestor; IDA direct assay; IEA electronic annotation; IMP mutant phenotype; ISO sequence orthology; ISS sequence or structural similarity

Genes annotated directly (5):
- Slc26a1 (solute carrier family 26 (sulfate transporter), member 1): enables, IDA PMID:12217875; IDA PMID:12590734; IMP (occurs in plasma membrane; has target start location extracellular region; has target end location cytosol) PMID:20160351; IBA
- Slc26a2 (solute carrier family 26 (sulfate transporter), member 2): enables, IMP (occurs in plasma membrane; has target start location extracellular region; has target end location cytosol) PMID:15703192; ISS; IBA; IEA; 1 more
- Slc26a6 (solute carrier family 26, member 6): enables, IDA PMID:12217875; IBA; ISO
- Slc26a7 (solute carrier family 26, member 7): enables, IBA; IEA; ISO
- Slc26a8 (solute carrier family 26, member 8): enables, IBA; IEA; ISO

Genes annotated directly: enables, IBA (7):
Slc26a4, Slc26a3, Slc26a5, Slc26a11, Slc25a10, Slc26a9, Slc26a10

Further genes annotated to more specific terms (4):
- Abcg2 (ATP binding cassette subfamily G member 2 (Junior blood group))
- Slc13a1 (solute carrier family 13 (sodium/sulfate symporters), member 1)
- Slc13a4 (solute carrier family 13 (sodium/sulfate symporters), member 4)
- Ucp2 (uncoupling protein 2 (mitochondrial, proton carrier))
